Organism: Danio rerio
Source: Alliance of Genome Resources disease annotations
Evidence codes: IEA electronic annotation

Associated genes (3):
- vapa (VAMP (vesicle-associated membrane protein)-associated protein A): implicated via orthology, IEA based on SCS22 (Sce), Vap33 (Dme)
- vapal (VAMP (vesicle-associated membrane protein)-associated protein A, like): implicated via orthology, IEA based on SCS2 (Sce), Vap33 (Dme)
- vapb (VAMP (vesicle-associated membrane protein)-associated protein B and C): implicated via orthology, IEA based on SCS2 (Sce), SCS22 (Sce), VAPB (Hsa), Vap33 (Dme)

Disease: amyotrophic lateral sclerosis type 8
An amyotrophic lateral sclerosis that has material basis in mutation in the VAPB gene on chromosome 20.
Identifier: DOID:0050752
Synonyms: ALS8; amyotrophic lateral sclerosis 8
Parent terms: is a amyotrophic lateral sclerosis
